Heimler syndrome 1
Rattus norvegicus, Rat Genome Database disease ontology annotations

A peroxisomal biogenesis disorder that is characterized by sensorineural hearing loss, generalised enamel hypoplasia of the permanent dentition with normal primary dentition, and nail defects and has material basis in homozygous or compound heterozygous mutations in the PEX1 gene on chromosome 7q21.

Identifier: DOID:0080623
Synonyms: bilateral sensorineural hearing loss, enamel hypoplasia and nail defects; Deafness Enamel Hypoplasia Nail Defects; Hearing Loss, Sensorineural, With Enamel Hypoplasia And Nail Defects; Heimler syndrome; HMLR1; PBD1C
Parent terms: is a autosomal recessive disease; is a peroxisomal biogenesis disorder; is a sensorineural hearing loss; is a amelogenesis imperfecta; is a Malformed Nails
Evidence codes: ISO sequence orthology

Genes annotated directly (4):
- Gatad1 (GATA zinc finger domain containing 1): ISO from ClinVar PMID:25741868
- Pex1 (peroxisomal biogenesis factor 1): ISO from CTD; ISO from OMIM; ISO from ClinVar PMID:10447258
- Pex26 (peroxisomal biogenesis factor 26): ISO from ClinVar PMID:28492532
- Pex6 (peroxisomal biogenesis factor 6): ISO from CTD
